Organism: Mus musculus
Source: miEAA, GO Annotations indirect mature

microRNAs (24):
mmu-miR-105 mmu-miR-129-5p mmu-miR-186-5p mmu-miR-188-5p mmu-miR-1971 mmu-miR-1981-5p mmu-miR-203-3p mmu-miR-291a-3p mmu-miR-294-3p mmu-miR-295-3p mmu-miR-297a-5p mmu-miR-302a-3p mmu-miR-302b-3p mmu-miR-302d-3p mmu-miR-3067-5p mmu-miR-3105-3p mmu-miR-374c-5p mmu-miR-3968 mmu-miR-3969 mmu-miR-448-5p mmu-miR-511-5p mmu-miR-694 mmu-miR-92a-2-5p mmu-miR-96-5p

microRNA set: prostaglandin metabolic process (GO:0006693)
